Set: LINC00708
Species: Homo sapiens
Database: Enrichr library lncHUB lncRNA Co-Expression
Set type: genes whose expression correlates most with the named gene across public RNA-seq samples
Resource: https://amp.pharm.mssm.edu/lnchub/

Genes (100):
VCL HOXD10 ZIM3 PSENEN DLX6 PREX1 LYPD4 CATSPER4 NDST2 PRSS37 HUS1B DEFB118 SLC38A2 SAMD11 SLC19A4P GLT6D1 FAM156A SEC14L3 SLC19A1 BMS1 CHCHD1 DEFB105A AEBP1 OR2B3 COL18A1
ZNF793 CAMKMT SLC35G4 TBX18 OR5A1 COL11A1 CRX LOXL1 CRISPLD2 ZNF568 GOLGA8G OR4K2 HOXD9 PROP1 TDRD12 FAM221B SCAF11 HAPLN3 DAOA CAPN12 ASB18 KCNH3 TSPAN14 IDO1 NFILZ
PCDHB1 SPATA3 IDO2 GJD4 GOLGA8F RNF114 SUGP1 ZNF529 ZNF570 ATG4B DDX49 SLC35G5 OR5AP2 TRIM75 GOLGA6B DKKL1 DDX27 GOLGA6C GOLGA6A ADAMTS16 STAU1 POLR3A ZNF260 TAAR5 COMP
SLC35G3 TMEM225 RFXANK HOXA10 CDK11A OR6S1 SCARF2 CST8 UBE2V1 FAM156B EIF3K OR9Q1 PEDS1-UBE2V1 GOLGA6D ARID2 CBLL2 RNF144B SLC38A1 CYLC2 HOXD11 NOC2L OR5W2 TEX54 ZSWIM8 OR10K1
